Cleft palate (part 2 of 2)
Homo sapiens, Human Phenotype Ontology gene annotations

Cleft palate is a developmental defect of the palate resulting from a failure of fusion of the palatine processes and manifesting as a separation of the roof of the mouth (soft and hard palate).

Identifier: HP:0000175
Synonyms: Cleft hard and soft palate; Cleft of hard and soft palate; Cleft of palate; Cleft roof of mouth; Palatoschisis; Uranostaphyloschisis
Parent terms: is a Abnormal palate morphology; is a Orofacial cleft
Child terms with annotated genes: Cleft soft palate (62); Median cleft palate (28); Non-midline cleft palate (34); Cleft hard palate (73); Submucous cleft palate (90)

Genes with this phenotype in their diseases, continued:
- MT-CYB: Histiocytoid cardiomyopathy (ORPHA:137675, very rare)
- MUSK: Fetal akinesia deformation sequence (ORPHA:994, frequent)
- MYH3: Autosomal recessive multiple pterygium syndrome (ORPHA:2990, occasional); contractures, pterygia, and spondylocarpotarsal fusion syndrome 1A (OMIM:178110, 1/7); contractures, pterygia, and variable skeletal fusions syndrome 1B (OMIM:618469, 1/10); 1 more
- MYL11 (myosin light chain 11): arthrogryposis, distal, type 1C (OMIM:619110, 2/14)
- MYMK: Carey-Fineman-Ziter syndrome 1 (OMIM:254940, 2/8); Carey-Fineman-Ziter syndrome (ORPHA:1358, frequent)
- MYMX: Carey-Fineman-Ziter syndrome (ORPHA:1358, frequent)
- MYOD1: Fetal akinesia deformation sequence (ORPHA:994, frequent); myopathy, congenital, with diaphragmatic defects, respiratory insufficiency, and dysmorphic facies (OMIM:618975, 3/3)
- NAE1: neurodevelopmental disorder with dysmorphic facies and ischiopubic hypoplasia (OMIM:620210, 1/4)
- NBN (nibrin): Nijmegen breakage syndrome (ORPHA:647, occasional); Nijmegen breakage syndrome (OMIM:251260)
- NDNF: Kallmann syndrome (ORPHA:478, occasional)
- NDUFB11: linear skin defects with multiple congenital anomalies 1 (OMIM:309801, 1/8)
- NEB: nemaline myopathy 2 (OMIM:256030)
- NECTIN1: Cleft lip/palate (ORPHA:199306, frequent); cleft lip/palate-ectodermal dysplasia syndrome (OMIM:225060)
- NEDD4L: periventricular nodular heterotopia 7 (OMIM:617201, 4/7)
- NEK1: Orofaciodigital syndrome type 2 (ORPHA:2751, very frequent); short-rib thoracic dysplasia 6 with or without polydactyly (OMIM:263520); orofaciodigital syndrome II (OMIM:252100, occasional)
- NELFA: Wolf-Hirschhorn syndrome (ORPHA:280, occasional)
- NEUROD2: Early infantile developmental and epileptic encephalopathy (ORPHA:1934, very rare)
- NFASC: neurodevelopmental disorder with central and peripheral motor dysfunction (OMIM:618356)
- NFIX: 19p13.3 microduplication syndrome (ORPHA:447980, occasional)
- NHLH2: Normosmic congenital hypogonadotropic hypogonadism (ORPHA:432, occasional)
- NIPBL: Cornelia de Lange syndrome 1 (OMIM:122470, 7/46); Cornelia de Lange syndrome (ORPHA:199, occasional)
- NODAL: Midline interhemispheric variant of holoprosencephaly (ORPHA:93926, frequent); Lobar holoprosencephaly (ORPHA:93924, frequent); Alobar holoprosencephaly (ORPHA:93925, frequent); 2 more
- NOTCH2 (notch receptor 2): Hajdu-Cheney syndrome (ORPHA:955, occasional)
- NOTCH3: lateral meningocele syndrome (OMIM:130720, 1/6)
- NPHP1: Joubert syndrome with renal defect (ORPHA:220497, occasional)
- NR4A2: Developmental delay-language impairment-dopa responsive dystonia-parkinsonism syndrome due to 2q24 microdeletion (ORPHA:1617, very frequent)
- NSD2: Wolf-Hirschhorn syndrome (OMIM:194190); Wolf-Hirschhorn syndrome (ORPHA:280, occasional)
- NSMF: Normosmic congenital hypogonadotropic hypogonadism (ORPHA:432, occasional); hypogonadotropic hypogonadism 9 with or without anosmia (OMIM:614838)
- NUP107: Galloway-Mowat syndrome 7 (OMIM:618348); nephrotic syndrome, type 11 (OMIM:616730)
- NUP88 (nucleoporin 88): Fetal akinesia deformation sequence (ORPHA:994, frequent)
- OFD1: orofaciodigital syndrome I (OMIM:311200, 5/7); Orofaciodigital syndrome type 1 (ORPHA:2750, frequent); Orofaciodigital syndrome type 6 (ORPHA:2754, frequent)
- ORC1: Meier-Gorlin syndrome 1 (OMIM:224690); Ear-patella-short stature syndrome (ORPHA:2554, occasional)
- ORC4: Ear-patella-short stature syndrome (ORPHA:2554, occasional)
- ORC6: Ear-patella-short stature syndrome (ORPHA:2554, occasional)
- OTX2: Septo-optic dysplasia spectrum (ORPHA:3157, frequent); syndromic microphthalmia type 5 (OMIM:610125, 1/1)
- PALB2: Fanconi anemia (ORPHA:84, occasional)
- PAN2: developmental delay with variable cardiac and renal congenital anomalies and dysmorphic facies (OMIM:621384, 1/5)
- PAX3: Waardenburg syndrome type 1 (ORPHA:894, occasional)
- PDE6D: Orofaciodigital syndrome type 6 (ORPHA:2754, frequent)
- PDGFRA (platelet derived growth factor receptor alpha): Cleft lip/palate (ORPHA:199306, frequent)
- PDZD8: intellectual developmental disorder with autism and dysmorphic facies (OMIM:620021, 1/4)
- PEX1: peroxisome biogenesis disorder 1A (Zellweger) (OMIM:214100, 1/1)
- PEX2: peroxisome biogenesis disorder 5A (Zellweger) (OMIM:614866)
- PEX5: peroxisome biogenesis disorder 2A (Zellweger) (OMIM:214110)
- PEX7: rhizomelic chondrodysplasia punctata type 1 (OMIM:215100)
- PGAP2: hyperphosphatasia with impaired intellectual development syndrome 3 (OMIM:614207, 1/2)
- PGAP3 (post-GPI attachment to proteins phospholipase 3): hyperphosphatasia with impaired intellectual development syndrome 4 (OMIM:615716, 2/5)
- PGM1: PGM1-congenital disorder of glycosylation (OMIM:614921, 25/32)
- PHF8: intellectual developmental disorder, X-linked, syndromic, Siderius type (OMIM:300263, 5/8)
- PHGDH: Neu-Laxova syndrome 1 (OMIM:256520, 1/3)
- PIEZO2: Gordon syndrome (ORPHA:376, occasional); Gordon syndrome (OMIM:114300); Marden-Walker syndrome (OMIM:248700, 1/1); 1 more
- PIGB: acrofrontofacionasal dysostosis 1 (OMIM:201180)
- PIGG (phosphatidylinositol glycan anchor biosynthesis class G (EMM blood group)): Wolf-Hirschhorn syndrome (ORPHA:280, occasional)
- PIGL: CHIME syndrome (ORPHA:3474, frequent); CHIME syndrome (OMIM:280000, 4/8)
- PIGN: multiple congenital anomalies-hypotonia-seizures syndrome 1 (OMIM:614080); Fryns syndrome (ORPHA:2059, frequent)
- PIGO: hyperphosphatasia with impaired intellectual development syndrome 2 (OMIM:614749)
- PIGP: Early infantile developmental and epileptic encephalopathy (ORPHA:1934, very rare)
- PIGQ: Early infantile developmental and epileptic encephalopathy (ORPHA:1934, very rare)
- PIGV: hyperphosphatasia with impaired intellectual development syndrome 1 (OMIM:239300, 1/7)
- PLAG1: Silver-Russell syndrome due to a point mutation (ORPHA:397590, frequent)
- PLCB4: Auriculocondylar syndrome (ORPHA:137888, frequent); auriculocondylar syndrome 2 (OMIM:614669)
- PLCH1: Alobar holoprosencephaly (ORPHA:93925, frequent); holoprosencephaly 14 (OMIM:619895, 1/4)
- PLXND1: Moebius syndrome (ORPHA:570, occasional)
- PNKP: Early infantile developmental and epileptic encephalopathy (ORPHA:1934, very rare)
- POGZ (pogo transposable element derived with ZNF domain): intellectual disability-microcephaly-strabismus-behavioral abnormalities syndrome (OMIM:616364, 5/20)
- POLR1A: acrofacial dysostosis Cincinnati type (OMIM:616462, 6/20)
- POLR1B: Treacher Collins syndrome 4 (OMIM:618939, 3/6); Treacher-Collins syndrome (ORPHA:861, occasional)
- POLR1C: Treacher Collins syndrome 3 (OMIM:248390, 1/2); Treacher-Collins syndrome (ORPHA:861, occasional)
- POLR1D (RNA polymerase I and III subunit D): Treacher Collins syndrome 2 (OMIM:613717, 4/13); Treacher-Collins syndrome (ORPHA:861, occasional)
- POLR2A: neurodevelopmental disorder with hypotonia and variable intellectual and behavioral abnormalities (OMIM:618603, 1/14)
- POMGNT1: Walker-Warburg syndrome (ORPHA:899, occasional)
- POMGNT2: Walker-Warburg syndrome (ORPHA:899, occasional)
- POMK: Walker-Warburg syndrome (ORPHA:899, occasional)
- POMT1: muscular dystrophy-dystroglycanopathy (congenital with brain and eye anomalies), type A1 (OMIM:236670); Walker-Warburg syndrome (ORPHA:899, occasional)
- POMT2: muscular dystrophy-dystroglycanopathy (congenital with brain and eye anomalies), type A1 (OMIM:236670); Walker-Warburg syndrome (ORPHA:899, occasional); muscular dystrophy-dystroglycanopathy (congenital with brain and eye anomalies), type A2 (OMIM:613150, 1/3)
- PORCN: Focal dermal hypoplasia (ORPHA:2092, occasional); focal dermal hypoplasia (OMIM:305600)
- PPP2R3C: XY type gonadal dysgenesis-associated anomalies syndrome (ORPHA:1770, frequent)
- PPP3CA: arthrogryposis, cleft palate, craniosynostosis, and impaired intellectual development (OMIM:618265, 2/2)
- PQBP1: Hamel cerebro-palato-cardiac syndrome (ORPHA:93946, very frequent); Renpenning syndrome (OMIM:309500, 5/49)
- PROK2: Kallmann syndrome (ORPHA:478, occasional); Normosmic congenital hypogonadotropic hypogonadism (ORPHA:432, occasional)
- PROKR2: Septo-optic dysplasia spectrum (ORPHA:3157, frequent); hypogonadotropic hypogonadism 3 with or without anosmia (OMIM:244200); Kallmann syndrome (ORPHA:478, occasional); 1 more
- PRRX1: agnathia-otocephaly complex (OMIM:202650, 1/1)
- PSAT1: Neu-Laxova syndrome 2 (OMIM:616038, 3/12)
- PSMD12: Stankiewicz-Isidor syndrome (OMIM:617516, 1/6)
- PTBP1: STAD syndrome (OMIM:621495, 2/2)
- PTCH1: Midline interhemispheric variant of holoprosencephaly (ORPHA:93926, frequent); Lobar holoprosencephaly (ORPHA:93924, frequent); Alobar holoprosencephaly (ORPHA:93925, frequent); 4 more
- PTDSS1: Lenz-Majewski hyperostotic dwarfism (OMIM:151050, 1/5); Lenz-Majewski hyperostotic dysplasia (ORPHA:2658, occasional)
- PTPN11: LEOPARD syndrome 1 (OMIM:151100); Noonan syndrome 1 (OMIM:163950, 1/18)
- PUF60: 8q24.3 microdeletion syndrome (OMIM:615583, 1/1)
- RAB34: orofaciodigital syndrome 20 (OMIM:620718, 5/5)
- RAD21 (RAD21 cohesin complex component): Cornelia de Lange syndrome 4 (OMIM:614701, occasional); Cornelia de Lange syndrome (ORPHA:199, occasional)
- RAD51: Fanconi anemia (ORPHA:84, occasional)
- RAD51C: Fanconi anemia (ORPHA:84, occasional)
- RAI1: Smith-Magenis syndrome (ORPHA:819, occasional)
- RAPSN: Fetal akinesia deformation sequence (ORPHA:994, frequent); fetal akinesia deformation sequence 2 (OMIM:618388, 1/2)
- RARB (retinoic acid receptor beta): microphthalmia, syndromic 12 (OMIM:615524, 1/7)
- RB1: hereditary retinoblastoma (OMIM:180200)
- RBM10: TARP syndrome (OMIM:311900, 3/3); TARP syndrome (ORPHA:2886, frequent)
- RBM8A (RNA binding motif protein 8A): thrombocytopenia-absent radius syndrome (OMIM:274000, 1/34); Thrombocytopenia-absent radius syndrome (ORPHA:3320, occasional)
- RECQL4: Baller-Gerold syndrome (OMIM:218600); rapadilino syndrome (OMIM:266280); RAPADILINO syndrome (ORPHA:3021, frequent); 2 more
- RET: Renal agenesis, bilateral (ORPHA:1848, occasional)
- REV3L: Moebius syndrome (ORPHA:570, occasional)
- RFWD3: Fanconi anemia (ORPHA:84, occasional)
- RHOBTB2 (Rho related BTB domain containing 2): Early infantile developmental and epileptic encephalopathy (ORPHA:1934, very rare)
- RIC1: Cleft lip/palate (ORPHA:199306, frequent); Catifa syndrome (OMIM:618761, 3/8)
- RIPK4: CHAND syndrome (ORPHA:1401, frequent); Bartsocas-Papas syndrome 1 (OMIM:263650, 2/3); Bartsocas-Papas syndrome (ORPHA:1234, very frequent)
- RIPPLY2: Autosomal recessive spondylocostal dysostosis (ORPHA:2311, occasional)
- RNU12: craniosynostosis-anal anomalies-porokeratosis syndrome (OMIM:603116); Craniosynostosis-anal anomalies-porokeratosis syndrome (ORPHA:85199, occasional)
- RNU4ATAC: Microcephalic osteodysplastic primordial dwarfism types I and III (ORPHA:2636, frequent)
- RPGRIP1: Meckel syndrome (ORPHA:564, frequent)
- RPGRIP1L: Joubert syndrome with renal defect (ORPHA:220497, occasional); Meckel syndrome (ORPHA:564, frequent); Meckel syndrome, type 5 (OMIM:611561, 3/3)
- RPL11: Diamond-Blackfan anemia 7 (OMIM:612562)
- RPL17 (ribosomal protein L17): Diamond-Blackfan anemia 22 (OMIM:621262, 2/7)
- RPL5: Diamond-Blackfan anemia 6 (OMIM:612561, frequent)
- RPS19: Diamond-Blackfan anemia 1 (OMIM:105650)
- RPS26: Diamond-Blackfan anemia 10 (OMIM:613309, 2/4)
- RPS28: Diamond-Blackfan anemia 15 with mandibulofacial dysostosis (OMIM:606164, 2/2)
- RREB1: 22q11.2 deletion syndrome (ORPHA:567, very frequent)
- RSPO2: tetraamelia syndrome 2 (OMIM:618021, 6/7)
- RTL1: Temple syndrome due to maternal uniparental disomy of chromosome 14 (ORPHA:96184, occasional)
- RUNX2: Cleidocranial dysplasia (ORPHA:1452, occasional); cleidocranial dysplasia 1 (OMIM:119600)
- RXYLT1 (ribitol xylosyltransferase 1): Walker-Warburg syndrome (ORPHA:899, occasional)
- SALL4: Duane retraction syndrome (ORPHA:233, occasional)
- SATB2: chromosome 2q32-q33 deletion syndrome (OMIM:612313, 2/2); SATB2-associated syndrome due to a pathogenic variant (ORPHA:576283, frequent); SATB2-associated syndrome due to a chromosomal rearrangement (ORPHA:251028, frequent); 1 more
- SCARF2: van den Ende-Gupta syndrome (OMIM:600920)
- SCN1B: Early infantile developmental and epileptic encephalopathy (ORPHA:1934, very rare)
- SCN2A: Early infantile developmental and epileptic encephalopathy (ORPHA:1934, very rare)
- SCUBE3: short stature, facial dysmorphism, and skeletal anomalies with or without cardiac anomalies 2 (OMIM:619184, 1/14)
- SEC23A: craniolenticulosutural dysplasia (OMIM:607812, occasional)
- SEC24C: 22q11.2 deletion syndrome (ORPHA:567, very frequent)
- SELENOI: spastic paraplegia 81, autosomal recessive (OMIM:618768, 1/4); Autosomal recessive complex spastic paraplegia due to Kennedy pathway dysfunction (ORPHA:506353, frequent)
- SEMA3A: Kallmann syndrome (ORPHA:478, occasional)
- SEMA3E: CHARGE syndrome (ORPHA:138, occasional)
- SEPTIN9: Neuralgic amyotrophy (ORPHA:2901, occasional); amyotrophic neuralgia (OMIM:162100)
- SETD5: Distal deletion 3p syndrome (ORPHA:1620, frequent)
- SF3B2: craniofacial microsomia 1 (OMIM:164210)
- SF3B4: Nager syndrome (ORPHA:245, frequent); Nager acrofacial dysostosis (OMIM:154400, 5/9)
- SH2B1: Proximal 16p11.2 microdeletion syndrome (ORPHA:261197, very rare)
- SHH: Midline interhemispheric variant of holoprosencephaly (ORPHA:93926, frequent); Lobar holoprosencephaly (ORPHA:93924, frequent); Alobar holoprosencephaly (ORPHA:93925, frequent); 3 more
- SIK1 (salt inducible kinase 1): Early infantile developmental and epileptic encephalopathy (ORPHA:1934, very rare)
- SIX1: BOR syndrome (ORPHA:107, occasional); branchiootorenal syndrome 1 (OMIM:113650); Branchiootic syndrome (ORPHA:52429, occasional)
- SIX3: Midline interhemispheric variant of holoprosencephaly (ORPHA:93926, frequent); Lobar holoprosencephaly (ORPHA:93924, frequent); Alobar holoprosencephaly (ORPHA:93925, frequent); 2 more
- SIX5: BOR syndrome (ORPHA:107, occasional)
- SLC10A7: short stature, amelogenesis imperfecta, and skeletal dysplasia with scoliosis (OMIM:618363, 1/5)
- SLC18A3: Fetal akinesia deformation sequence (ORPHA:994, frequent)
- SLC25A22: Early infantile developmental and epileptic encephalopathy (ORPHA:1934, very rare)
- SLC26A2: Atelosteogenesis type II (ORPHA:56304, frequent); atelosteogenesis type II (OMIM:256050); diastrophic dysplasia (OMIM:222600, 8/12); 2 more
- SLC32A1: Early infantile developmental and epileptic encephalopathy (ORPHA:1934, very rare)
- SLC35B2: leukodystrophy, hypomyelinating, 26, with chondrodysplasia (OMIM:620269, 1/2)
- SLC35D1: schneckenbecken dysplasia (OMIM:269250); Schneckenbecken dysplasia (ORPHA:3144, occasional)
- SLC6A1: Proximal 3p25.3 microdeletion syndrome (ORPHA:435638, occasional)
- SLC6A11 (solute carrier family 6 member 11): Proximal 3p25.3 microdeletion syndrome (ORPHA:435638, occasional)
- SLX4: Fanconi anemia (ORPHA:84, occasional)
- SMAD2: Loeys-Dietz syndrome (ORPHA:60030, frequent)
- SMAD3: Aneurysm-osteoarthritis syndrome (ORPHA:284984, very rare); Loeys-Dietz syndrome (ORPHA:60030, frequent)
- SMAD4: Myhre syndrome (ORPHA:2588, occasional); Myhre syndrome (OMIM:139210, 1/8)
- SMARCA4: intellectual disability, autosomal dominant 16 (OMIM:614609, 4/12)
- SMARCB1: intellectual disability, autosomal dominant 15 (OMIM:614608, 2/4)
- SMC1A: developmental and epileptic encephalopathy, 85, with or without midline brain defects (OMIM:301044, 2/10); Cornelia de Lange syndrome (ORPHA:199, occasional); Semilobar holoprosencephaly (ORPHA:220386, frequent)
- SMC3 (structural maintenance of chromosomes 3): Cornelia de Lange syndrome (ORPHA:199, occasional); Cornelia de Lange syndrome 3 (OMIM:610759, 1/14)
- SMCHD1: arhinia, choanal atresia, and microphthalmia (OMIM:603457, 6/40); Hyposmia-nasal and ocular hypoplasia-hypogonadotropic hypogonadism syndrome (ORPHA:2250, occasional)
- SMO (smoothened, frizzled class receptor): congenital hypothalamic hamartoma syndrome (OMIM:241800)
- SMOC1: microphthalmia with limb anomalies (OMIM:206920); Microphthalmia with limb anomalies (ORPHA:1106, occasional)
- SMS: intellectual developmental disorder, X-linked, syndromic, Snyder-Robinson type (OMIM:309583); X-linked intellectual disability, Snyder type (ORPHA:3063, frequent)
- SNAPIN: neurodevelopmental disorder with structural brain abnormalities and craniofacial abnormalities (OMIM:621393, 1/1)
- SNRPB: Cerebrocostomandibular syndrome (ORPHA:1393, very frequent); cerebrocostomandibular syndrome (OMIM:117650, 10/15)
- SNRPN: Prader-Willi syndrome due to translocation (ORPHA:177907, occasional)
- SON: ZTTK syndrome (ORPHA:500150, occasional)
- SOX10: Kallmann syndrome (ORPHA:478, occasional)
- SOX2: Septo-optic dysplasia spectrum (ORPHA:3157, frequent)
- SOX3: Septo-optic dysplasia spectrum (ORPHA:3157, frequent)
- SOX9: Campomelic dysplasia (ORPHA:140, very frequent); campomelic dysplasia (OMIM:114290); Isolated Pierre Robin sequence (ORPHA:718, very frequent)
- SPECC1L (sperm antigen with calponin homology and coiled-coil domains 1 like): Tessier number 4 facial cleft (OMIM:600251, 1/1)
- SPINT2: congenital secretory sodium diarrhea 3 (OMIM:270420, 1/22)
- SPRY4: Kallmann syndrome (ORPHA:478, occasional); Normosmic congenital hypogonadotropic hypogonadism (ORPHA:432, occasional)
- STAC3: Bailey-Bloch congenital myopathy (OMIM:255995); Native American myopathy (ORPHA:168572, frequent)
- STAG2: Alobar holoprosencephaly (ORPHA:93925, frequent); Holoprosencephaly 13, X-linked (OMIM:301043, 3/12); Mullegama-Klein-Martinez syndrome (OMIM:301022); 1 more
- STAMBP: microcephaly-capillary malformation syndrome (OMIM:614261)
- STAT3: Autosomal dominant hyper-IgE syndrome due to STAT3 deficiency (ORPHA:2314, frequent)
- STIL: Midline interhemispheric variant of holoprosencephaly (ORPHA:93926, frequent); Lobar holoprosencephaly (ORPHA:93924, frequent); Alobar holoprosencephaly (ORPHA:93925, frequent); 1 more
- SUFU (SUFU negative regulator of hedgehog signaling): Microform holoprosencephaly (ORPHA:280200, occasional)
- TAC3: Normosmic congenital hypogonadotropic hypogonadism (ORPHA:432, occasional)
- TACR3: Kallmann syndrome (ORPHA:478, occasional); Normosmic congenital hypogonadotropic hypogonadism (ORPHA:432, occasional)
- TAPT1: complex lethal osteochondrodysplasia (OMIM:616897)
- TBC1D24: DOORS syndrome (ORPHA:79500, occasional); DOORS syndrome (OMIM:220500, 4/24)
- TBC1D32: orofaciodigital syndrome IX (OMIM:258865)
- TBR1: Developmental delay-language impairment-dopa responsive dystonia-parkinsonism syndrome due to 2q24 microdeletion (ORPHA:1617, very frequent)
- TBX1: 22q11.2 deletion syndrome (ORPHA:567, very frequent); 22q11.2 duplication syndrome (ORPHA:1727, frequent); velocardiofacial syndrome (OMIM:192430, 7/38); 1 more
- TBX15: pelviscapular dysplasia (OMIM:260660)
- TBX2: vertebral anomalies and variable endocrine and T-cell dysfunction (OMIM:618223, 3/4)
- TBX22: Abruzzo-Erickson syndrome (OMIM:302905); cleft palate with or without ankyloglossia, X-linked (OMIM:303400); Abruzzo-Erickson syndrome (ORPHA:921, very frequent)
- TBX4: coxopodopatellar syndrome (OMIM:147891)
- TBX6: Autosomal recessive spondylocostal dysostosis (ORPHA:2311, occasional); Autosomal dominant spondylocostal dysostosis (ORPHA:1797, occasional)
- TCOF1: Treacher Collins syndrome 1 (OMIM:154500, 17/68); Treacher-Collins syndrome (ORPHA:861, occasional)
- TCTN1: Meckel syndrome (ORPHA:564, frequent)
- TCTN2: Meckel syndrome (ORPHA:564, frequent); Meckel syndrome 8 (OMIM:613885, 1/5)
- TCTN3: Meckel syndrome (ORPHA:564, frequent); Joubert syndrome 18 (OMIM:614815, 1/8); orofaciodigital syndrome IV (OMIM:258860); 2 more
- TELO2: TELO2-related intellectual disability-neurodevelopmental disorder (OMIM:616954, 1/6); TELO2-related intellectual disability-neurodevelopmental disorder (ORPHA:488642, occasional)
- TFAP2A: branchiooculofacial syndrome (OMIM:113620)
- TFE3: intellectual developmental disorder, X-linked, syndromic, with pigmentary mosaicism and coarse facies (OMIM:301066, 1/5)
- TGDS: Catel-Manzke syndrome (OMIM:616145, 6/7); Pierre-Robin sequence-Manzke dysostosis-clinodactyly of the index finger syndrome (ORPHA:1388, very frequent)
- TGFB2: Loeys-Dietz syndrome (ORPHA:60030, frequent)
- TGFB3: Loeys-Dietz syndrome (ORPHA:60030, frequent); Rienhoff syndrome (OMIM:615582, 5/43)
- TGFBR1: Loeys-Dietz syndrome 1 (OMIM:609192, 2/9); Loeys-Dietz syndrome (ORPHA:60030, frequent)
- TGFBR2: Loeys-Dietz syndrome 2 (OMIM:610168, 4/13); Loeys-Dietz syndrome (ORPHA:60030, frequent)
- TGIF1: Midline interhemispheric variant of holoprosencephaly (ORPHA:93926, frequent); Lobar holoprosencephaly (ORPHA:93924, frequent); Alobar holoprosencephaly (ORPHA:93925, frequent); 2 more
- TMCO1: craniofacial dysmorphism, skeletal anomalies, and impaired intellectual development 1 (OMIM:213980, 3/11); Cerebrofaciothoracic dysplasia (ORPHA:1394, occasional)
- TMEM107: Meckel syndrome (ORPHA:564, frequent)
- TMEM216: Meckel syndrome (ORPHA:564, frequent); Orofaciodigital syndrome type 6 (ORPHA:2754, frequent); Meckel syndrome 2 (OMIM:603194, 4/8)
- TMEM231: Meckel syndrome (ORPHA:564, frequent); Orofaciodigital syndrome type 6 (ORPHA:2754, frequent)
- TMEM237: Joubert syndrome with renal defect (ORPHA:220497, occasional); Meckel syndrome (ORPHA:564, frequent); Joubert syndrome 14 (OMIM:614424, 1/19)
- TMEM67: Meckel syndrome (ORPHA:564, frequent); Meckel syndrome, type 3 (OMIM:607361, occasional)
- TOPORS: Orofaciodigital syndrome type 6 (ORPHA:2754, frequent)
- TP63: Cleft lip/palate (ORPHA:199306, frequent); Ankyloblepharon filiforme adnatum-cleft palate syndrome (ORPHA:1072, occasional); EEC syndrome (ORPHA:1896, occasional); 5 more
- TRAPPC2: Spondyloepiphyseal dysplasia tarda (ORPHA:93284)
- TRIM8: Early infantile developmental and epileptic encephalopathy (ORPHA:1934, very rare)
- TRIP13: Mosaic variegated aneuploidy syndrome (ORPHA:1052, occasional); mosaic variegated aneuploidy syndrome 3 (OMIM:617598, 1/6)
- TRPV4: Metatropic dysplasia (ORPHA:2635, occasional)
- TRRAP: developmental delay with or without dysmorphic facies and autism (OMIM:618454, 5/24)
- TSR2: Diamond-Blackfan anemia 14 with mandibulofacial dysostosis (OMIM:300946, 2/2)
- TUBA1A: Fetal akinesia deformation sequence (ORPHA:994, frequent)
- TUBB: skin creases, congenital symmetric circumferential, 1 (OMIM:156610, 2/3); Multiple benign circumferential skin creases on limbs (ORPHA:2505, frequent)
- TWIST1: Saethre-Chotzen syndrome (ORPHA:794, occasional); Saethre-Chotzen syndrome (OMIM:101400)
- TXNDC15: Meckel syndrome (ORPHA:564, frequent)
- TXNL4A: choanal atresia-hearing loss-cardiac defects-craniofacial dysmorphism syndrome (OMIM:608572)
- UBE2T: Fanconi anemia (ORPHA:84, occasional)
- UFD1: 22q11.2 deletion syndrome (ORPHA:567, very frequent)
- USP9X: intellectual developmental disorder, X-linked 99, syndromic, female-restricted (OMIM:300968); X-linked female restricted facial dysmorphism-short stature-choanal atresia-intellectual disability (ORPHA:480880, occasional)
- VAX1: microphthalmia, syndromic 11 (OMIM:614402, 1/1)
- VPS35L: 3C syndrome (ORPHA:7, frequent)
- WASHC5: 3C syndrome (ORPHA:7, frequent); Ritscher-Schinzel syndrome 1 (OMIM:220210)
- WBP4: NEURODEVELOPMENTAL DISORDER WITH HYPOTONIA, FEEDING DIFFICULTIES, FACIAL DYSMORPHISM, AND BRAIN ABNORMALITIES (OMIM:620852, 1/9)
- WDR11: Kallmann syndrome (ORPHA:478, occasional); Normosmic congenital hypogonadotropic hypogonadism (ORPHA:432, occasional)
- WDR26: Intellectual disability-seizures-abnormal gait-facial dysmorphism syndrome (ORPHA:513456, occasional); Skraban-Deardorff syndrome (OMIM:617616, 1/15)
- WDR35: cranioectodermal dysplasia 2 (OMIM:613610, very rare); short-rib thoracic dysplasia 7 with or without polydactyly (OMIM:614091)
- WHCR: Wolf-Hirschhorn syndrome (OMIM:194190)
- WNT3: tetraamelia syndrome 1 (OMIM:273395, 2/3)
- WNT4: SERKAL syndrome (OMIM:611812, 2/3); Müllerian aplasia and hyperandrogenism (ORPHA:247768, occasional)
- WNT7A: Phocomelia, Schinzel type (ORPHA:2879, occasional)
- WNT9B: Renal agenesis, bilateral (ORPHA:1848, occasional)
- XRCC2: Fanconi anemia (ORPHA:84, occasional)
- XYLT1: XYLT1-CDG (ORPHA:370930, occasional); Desbuquois dysplasia 2 (OMIM:615777, 2/7)
- YAP1: coloboma, ocular, with or without hearing impairment, cleft lip/palate, and/or impaired intellectual development (OMIM:120433, 5/13)
- ZC4H2: Wieacker-Wolff syndrome, female-restricted (OMIM:301041)
- ZEB2: Mowat-Wilson syndrome (OMIM:235730, 9/395); Mowat-Wilson syndrome due to a ZEB2 point mutation (ORPHA:261552, very rare); Mowat-Wilson syndrome due to monosomy 2q22 (ORPHA:261537, very rare)
- ZFX: intellectual developmental disorder, X-linked, syndromic 37 (OMIM:301118, 2/18)
- ZIC1: Isolated Dandy-Walker malformation (ORPHA:217, occasional)
- ZIC2: Midline interhemispheric variant of holoprosencephaly (ORPHA:93926, frequent); Lobar holoprosencephaly (ORPHA:93924, frequent); Alobar holoprosencephaly (ORPHA:93925, frequent); 2 more
- ZIC4: Isolated Dandy-Walker malformation (ORPHA:217, occasional)
- ZSCAN10: otofacial neurodevelopmental syndrome (OMIM:620910, 1/2)
- ZSWIM6: acromelic frontonasal dysostosis (OMIM:603671, 1/4)

Genes in whose patients this phenotype was looked for and not seen (14):
- MUSK : fetal akinesia deformation sequence 1 (OMIM:208150, 0/13)
- ITGAV (integrin subunit alpha V): immune dysregulation, neurodevelopmental defects, and colitis (OMIM:621375, 0/2)
- SMAD3 : aneurysm-osteoarthritis syndrome (OMIM:613795, 0/8)
- RNU5B-1 (RNA, U5B small nuclear 1): neurodevelopmental disorder with seizures and joint laxity (OMIM:621302, 0/6)
- HYAL2 : Muggenthaler-Chowdhury-Chioza syndrome (OMIM:621063, 0/1)
- EMILIN1 (elastin microfibril interfacer 1): arterial tortuosity-bone fragility syndrome (OMIM:620908, 0/5)
- ARID1A (AT-rich interaction domain 1A): intellectual disability, autosomal dominant 14 (OMIM:614607, 0/1)
- COL11A2 : otospondylomegaepiphyseal dysplasia, autosomal recessive (OMIM:215150, 0/3)
- MKS1 : Meckel syndrome, type 1 (OMIM:249000, 0/3)
- FLNA : frontometaphyseal dysplasia 1 (OMIM:305620, 0/9)
- NAV3 (neuron navigator 3): neurodevelopmental disorder with poor or absent speech, dysmorphic facies, and behavioral abnormalities (OMIM:621182, 0/5)
- ITPR3 (inositol 1,4,5-trisphosphate receptor type 3): immunodeficiency 133 (OMIM:621254, 0/4)
- LZTR1 (leucine zipper like post translational regulator 1): Noonan syndrome 2 (OMIM:605275, 0/7)
- RNU2-2 (RNA, U2 small nuclear 2): developmental and epileptic encephalopathy 119 (OMIM:621304, 0/7)

Further genes annotated to more specific terms (78):
- HEATR3 (HEAT repeat containing 3)
- FOXI3 (forkhead box I3)
- KAT5 (lysine acetyltransferase 5)
- ADA2 (adenosine deaminase 2)
- KCNK9 (potassium two pore domain channel subfamily K member 9)
- CHUK (component of inhibitor of nuclear factor kappa B kinase complex)
- PITX1 (paired like homeodomain 1)
- SET (SET nuclear proto-oncogene)
- RPL9 (ribosomal protein L9)
- AMMECR1 (AMMECR nuclear protein 1)
- RPL35 (ribosomal protein L35)
- RPS24 (ribosomal protein S24)
- EXOC3L2 (exocyst complex component 3 like 2)
- PRKAR1B (protein kinase cAMP-dependent type I regulatory subunit beta)
- SIAH1 (siah E3 ubiquitin protein ligase 1)
- WBP11 (WW domain binding protein 11)
- POLR3A (RNA polymerase III subunit A)
- CILK1 (ciliogenesis associated kinase 1)
- SOX6 (SRY-box transcription factor 6)
- RPL35A (ribosomal protein L35a)
- DYRK1A (dual specificity tyrosine phosphorylation regulated kinase 1A)
- NUAK2 (NUAK family kinase 2)
- WNT5A (Wnt family member 5A)
- RPL31 (ribosomal protein L31)
- SMARCD1 (SWI/SNF related BAF chromatin remodeling complex subunit D1)
- SUMO1 (small ubiquitin like modifier 1)
- RPL27 (ribosomal protein L27)
- TBX5 (T-box transcription factor 5)
- LBR (lamin B receptor)
- RPL8 (ribosomal protein L8)
- GNB2 (G protein subunit beta 2)
- UBB (ubiquitin B)
- GDF11 (growth differentiation factor 11)
- SCNM1 (sodium channel modifier 1)
- RPL26 (ribosomal protein L26)
- HYAL2 (hyaluronidase 2)
- SPOP (speckle type BTB/POZ protein)
- RPL18 (ribosomal protein L18)
- RPS23 (ribosomal protein S23)
- PPP2R5D (protein phosphatase 2 regulatory subunit B'delta)
- ZRSR2 (zinc finger CCCH-type, RNA binding motif and serine/arginine rich 2)
- GNPAT (glyceronephosphate O-acyltransferase)
- ALPK3 (alpha kinase 3)
- BICRA (BRD4 interacting chromatin remodeling complex associated protein)
- RPS20 (ribosomal protein S20)
- TAF4 (TATA-box binding protein associated factor 4)
- LHX4 (LIM homeobox 4)
- RPS27 (ribosomal protein S27)
- SLC25A19 (solute carrier family 25 member 19)
- LMNA (lamin A/C)
- PRR12 (proline rich 12)
- HYAL1 (hyaluronidase 1)
- RPS29 (ribosomal protein S29)
- FOXP2 (forkhead box P2)
- POU1F1 (POU class 1 homeobox 1)
- FKBP14 (FKBP prolyl isomerase 14)
- RPS10 (ribosomal protein S10)
- NXN (nucleoredoxin)
- MAP2K2 (mitogen-activated protein kinase kinase 2)
- HS2ST1 (heparan sulfate 2-O-sulfotransferase 1)
- FOXA2 (forkhead box A2)
- DHRS3 (dehydrogenase/reductase 3)
- ATP6V1E1 (ATPase H+ transporting V1 subunit E1)
- ZMPSTE24 (zinc metallopeptidase STE24)
- CARS1 (cysteinyl-tRNA synthetase 1)
- UNC13A (unc-13 homolog A)
- RPS15A (ribosomal protein S15a)
- RPL15 (ribosomal protein L15)
- RPS7 (ribosomal protein S7)
- NONO (non-POU domain containing octamer binding)
- SLC2A10 (solute carrier family 2 member 10)
- HAAO (3-hydroxyanthranilate 3,4-dioxygenase)
- ZPR1 (ZPR1 zinc finger)
- KRAS (KRas proto-oncogene, GTPase)
- CUL3 (cullin 3)
- RPS17 (ribosomal protein S17)
- PROP1 (PROP paired-like homeobox 1)
- GATA1 (GATA binding protein 1)
